Organism: Homo sapiens
Source: GenCC gene-disease validity submissions

Genes (1):
- SOX5 (SRY-box transcription factor 5): definitive (autosomal dominant, ClinGen) PMID:18543318 PMID:31578471; strong (autosomal dominant, Labcorp Genetics (formerly Invitae)) PMID:22290657 PMID:26111154; strong (autosomal dominant, PanelApp Australia) PMID:22290657 PMID:23220431; strong (autosomal dominant, G2P) PMID:22290657 PMID:36861937

Disease: Lamb-Shaffer syndrome
Identifier: MONDO:0014778
